Set: lipidation
Species: Homo sapiens
Database: Harmonizome dataset GeneRIF Biological Term Annotations
Set type: biological term
Association: gene-biological term associations from literature-supported statements describing functions of genes
Measurement: association by literature curation

Genes (18):
ABCA1, APOA1, APOA2, APOB, APOE, APP, ARFRP1, ATG12, ATG3, ATG5, ATG7, CDC42, DERL1, FAF2, GABARAPL1, GABARAPL2, MAP1LC3A, PNPLA3
